Organism: Saccharomyces cerevisiae
Source: YeastEnrichr library Cellular Component AutoRIF
Set type: genes linked to the term through PubMed papers that mention both

Genes (227):
IDI1 GET4 HOG1 VAM6 YAT1 ATG18 TIM13 FLX1 ATP2 FZO1 RCF2 ERG27 DJP1 INO2 COR1 FAR7 SNQ2 ATM1 ERO1 SIT4 MKS1 SCH9 RTG2 DHH1 FUN14
AIM19 ISA1 ERG29 MIA40 ATP6 SSN3 UPS1 MCA1 ARO7 POR2 SFC1 TDP1 MMT2 YFH1 DPP1 SIR2 TOR1 CCP1 LMO1 KAE1 UBP8 PDR5 FAS2 GET3 NVJ1
GRX5 HSP104 GAL83 MDM10 CYM1 MEF2 KRS1 YPT7 MDM35 LAM6 GCR1 ELP3 TIM21 GCN5 CBP3 MYO2 AGC1 URE2 COX13 TIM8 MGR3 CGI121 ERG13 LST8 YPT35
TOM22 MDM31 ATG32 GUP1 SSA1 YOR1 ENO2 MGR1 PPG1 YMC2 FAR3 HSC82 GEM1 PUF3 ERG25 PDA1 COQ8 UBI4 MXR2 PIC2 MCP1 MSN2 POS5 ILV1 ATP3
PDI1 GRX1 KES1 PIB2 COX15 TAM41 MMM1 MVD1 SNF1 VPS64 PDR1 AIM14 RCF1 TOM70 SCO1 SUA5 ACT1 ISD11 HMF1 UPS2 COQ9 SSQ1 MRS4 GON7 NDI1
PFK26 TIM10 MDJ1 MIM1 MMR1 TOM40 RPL1B PDR3 ISC1 BMH1 IME2 PET20 MBA1 ATG11 HES1 CBP6 FAR8 AFT1 MIM2 RTG3 FMT1 ERV1 HSP30 ZWF1 ALD6
ISA2 PCC1 SLT2 POR1 PSH1 MSK1 TIM9 RIO1 HRB1 YAP5 DCK1 PAH1 NUM1 MMT1 HSP82 GET1 PSK1 AIM23 MDM34 MRS3 PHA2 MDM12 MSN4 COQ5 OSH7
CHA1 OM45 MMF1 VPS13 MSF1 QRI7 LEU1 FAP7 PDE2 GCN2 PEX34 ACO1 IBA57 GAL4 FAR11 ATG2 SPO71 DNM1 FAR10 PEX19 MGE1 ATG9 SAM37 NAR1 ISU1
ATG8 RTG1 YSP2 MSP1 BRO1 YAP1 BUD32 SPO7 GLR1 LAM4 VPS34 NFS1 GTR1 MIC60 HHT1 CBF1 FMN1 NBP35 FIS1 TUB2 NDT80 RHO5 ATG39 HHT2 COX18
OXA1 LPP1

Gene list: mitochondrion
